cell wall assembly
Candida albicans SC5314, Gene Ontology annotations

The aggregation, arrangement and bonding together of a cell wall. A cell wall is a rigid or semi-rigid envelope lying outside the cell membrane of plant, fungal, and most prokaryotic cells.

Identifier: GO:0070726
Parent terms: is a cellular component assembly; is a cell wall organization; part of cell wall biogenesis
Child terms with annotated genes: spore wall assembly (1); fungal-type cell wall assembly (7)
Aspect: biological process
Evidence codes: IMP mutant phenotype

Genes annotated directly (1):
- UBI4 (ubiquitin): acts upstream of or within, IMP PMID:40397362

Further genes annotated to more specific terms (7):
MDM12 MMM1 MDM34 HHF1 CDA2 MDM10 HHT21
